# Loop of Henle cells

Organism: Mus musculus
Source: PanglaoDB
Organ: Kidney
Germ layer: Mesoderm

Canonical markers (44):
Arid5a, Irx2, Cxcl1, Defb1, Aqp1, Cdkn1c, Hey2, Rnf182, Lrrc66, Pla2g7, Cd40, Fabp4, Ptgs2, Dram1, Enc1, Umod, Nkain4, Nrgn, Igf1, Clcnka, Sh3rf2, Smarcd3, Lipg, Cox4i2, Cldn10,
Cldn19, Cldn16, Arc, Slc12a1, Nek6, Ppp1r1b, Thbs1, Rgs5, Kcnt1, Pcsk9, Parvb, Slc14a2, Calcrl, Adamts5, Gem, Cyp4b1, Spsb1, Fga, Tnni1

Other markers (9):
Arvcf, Cdh6, Cldn8, Dach1, Dkk1, Lcn2, Slc11a2, Slc12a3, Trpm7
